elongin complex
Mus musculus, Gene Ontology annotations

A transcription elongation factor complex that suppresses RNA polymerase II pausing, and may act by promoting proper alignment of the 3'-end of nascent transcripts with the polymerase catalytic site. Consists of a transcriptionally active Elongin A subunit (about 100 kDa) and two smaller Elongin B (about 18 kDa) and Elongin C (about 15 kDa) subunits.

Identifier: GO:0070449
Synonyms: elongin (SIII) complex; transcription elongation factor SIII complex; transcription factor B (SIII) complex
Parent terms: is a transcription elongation factor complex
Aspect: cellular component
Evidence codes: IBA biological aspect of ancestor; IDA direct assay; IEA electronic annotation; ISO sequence orthology

Genes annotated directly (5):
- Eloa (elongin A): part of, IEA; ISO
- Elob (elongin B): part of, IDA PMID:16498413; IEA; IBA; ISO
- Elobl (elongin B-like): part of, IEA; IBA; ISO
- Eloc (elongin C): part of, IDA PMID:16498413; IBA; IEA; ISO
- Epop (elongin BC and polycomb repressive complex 2 associated protein): colocalizes with, IDA PMID:27863225
